microRNA set: peptidyl-lysine oxidation (GO:0018057)
Species: Homo sapiens
Database: miEAA, GO Annotations indirect mature

microRNAs (54):
hsa-miR-122b-5p hsa-miR-124-3p hsa-miR-1271-5p hsa-miR-128-3p hsa-miR-1297 hsa-miR-132-3p hsa-miR-142-3p hsa-miR-148b-3p hsa-miR-182-5p hsa-miR-192-5p hsa-miR-193b-3p hsa-miR-194-3p hsa-miR-200b-3p hsa-miR-216a-3p hsa-miR-218-5p hsa-miR-26a-5p hsa-miR-26b-5p hsa-miR-29a-3p hsa-miR-29b-2-5p hsa-miR-29b-3p hsa-miR-29c-3p hsa-miR-30a-5p hsa-miR-3120-5p hsa-miR-335-5p hsa-miR-3681-3p
hsa-miR-3691-3p hsa-miR-376a-5p hsa-miR-3940-5p hsa-miR-410-5p hsa-miR-4280 hsa-miR-4465 hsa-miR-4470 hsa-miR-4507 hsa-miR-4517 hsa-miR-4677-3p hsa-miR-4679 hsa-miR-4743-3p hsa-miR-4760-5p hsa-miR-498-5p hsa-miR-511-3p hsa-miR-511-5p hsa-miR-548e-5p hsa-miR-5583-3p hsa-miR-5697 hsa-miR-595 hsa-miR-6793-5p hsa-miR-6830-3p hsa-miR-6888-3p hsa-miR-767-5p hsa-miR-8061
hsa-miR-889-3p hsa-miR-9-5p hsa-miR-93-5p hsa-miR-96-5p
